Gene set: GOBP_SULFUR_COMPOUND_METABOLIC_PROCESS
Species: Mus musculus
Database: MSigDB 2026.2.Mm, GO biological process
Description: sulfur compound metabolic process
Exact source: GO:0006790

Members (306):
Hmgcs1, Fmo2, Sult2a2, Mpo, Cbs, Gstm4, Bckdha, Pdha1, Mgst2, Sult2a3, Gsto1, Pdhb, Sult1e1, Gsta1, Nit2, Mmut, Hpgds, Gnmt, Hmgcr, Dlst, Ghr, Mical1, Gstt2, Gcdh, Hagh,
Snca, Acsm2, Crot, Gsta5, Pdha2, Sulf2, Ggt7, Sult3a1, Sult2b1, Tpst1, Enpp1, Dpep2, Slc27a3, Mat2b, Hnmt, Slc35b2, Cryaa, Acat1, Stat5b, Gstm7, Cdo1, Acsl5, Fitm2, Mpst, Suox,
Pdzd11, G6pd2, Sult2a8, Epx, Sult2a1, Adi1, Icmt, Acsm1, Chst9, Slc35b3, Hmgcl, Mccc2, Hnf4a, Nox4, Papss2, Eif2ak3, Gpam, Mpc1, Ggt6, Cndp2, Them5, Slc7a11, Cth, Gstt1, Mat1a,
Amd2, Abcc2, Ndst1, Vnn1, Sult2a5, Stat5a, Nfe2l2, Mmachc, Cryab, Acsl3, Hs3st3a1, Lrrc58, Elovl4, Ppcs, Tpk1, G6pdx, Glyat, Papss1, Acp3, Hs3st5, Mthfd1, Acot12, Slc19a3, Nat8, Chst4,
Lipt2, Hmgcs2, Mettl16, Ahcy, Gsto2, Pdp1, Dcakd, Acot3, Ctns, Chst5, Suclg1, Mat2a, Sult6b1, Pank4, Sult4a1, Agxt, Acsm4, Sult1d1, Hlcs, Acsm5, Oxsm, Gstp1, Dip2a, Pdk3, Pgk1,
Fabp1, Oplah, Suclg2, Slc25a19, Acot9, Txnrd3, Bphl, Gstp3, Idh1, Elovl3, Gpat4, Dgat1, Ahcyl1, Gsta4, Amd1, Acot10, Sult2a6, Ndp, Pdk2, Acot8, Lpo, Abcd1, Far1, Acadsb, Lias,
Acaca, Nfe2l1, Pdk1, Slc25a42, Bhmt, Ggt5, Mlycd, Ext2, Acot2, Mvk, Acsl1, Mtr, Sucla2, Acly, Gstk1, Oxct2a, Gsta3, Fmo6, Acss2, Acat2, Sod2, Gsta2, Elovl5, Nudt19, Abcc1,
Acot6, Acnat2, Apip, Mri1, Coasy, Sulf1, Acot4, Sult1c1, Fmo1, Mpc2, Blmh, Slc1a1, Sult2a4, Pank2, Pmvk, Nox1, Hmgn5, Nudt7, Ces1d, Acot7, Phgdh, Elovl1, Elovl7, Mcee, Gclc,
Sult1b1, Acss1, Fmo3, Fasn, Gstm6, Ehhadh, Mtrr, Nme1, Ahcyl2, Csl, Mars1, Gpx1, Pdhx, Dgat2, Btd, Sult1a1, Mical2, Pax8, Slc1a2, Hs3st3b1, Ado, Mthfr, Gclm, Sult2a7, Pdk4,
Pcmt1, Nudt8, Acot1, Bhmt2, Acot11, Csad, Alpi, Gss, Sod1, Gsr, Sp1, Sult3a2, Chac1, Slc5a6, Acsl4, Gstm1, Elovl6, Pank3, Acsm3, Gstt3, Sult1c2, Gstt4, Gstm2, Ppcdc, Chst2,
Gstm5, Chst1, Far2, Ethe1, Aaas, Chst7, Slc19a2, Cs, Hsd17b4, Gal3st2, Acsl6, Dpep1, Glo1, Slc25a16, Mical3, Gm4952, Vdac1, Pank1, Chac2, Acot5, Arl6ip5, Dbt, Gstz1, Thtpa, Baat,
Gamt, Ext1, Pemt, Chsy1, Sqor, Mgst1, Acaa2, Bckdhb, Pcca, Dlat, Ogdh, Pter, Dld, Bckdk, Sirt4, Arsg, Mvd, Enoph1, Mtap, Chst3, Nit1, Pdpr, Tpst2, Chst8, Gstp2,
Cps1, Cacna1a, Acnat1, Gstm3, Ggt1, Acacb
